Gene list: Adaptive Immune System
Species: Homo sapiens
Database: Harmonizome dataset Reactome Pathways 2024
Link: https://reactome.org/PathwayBrowser/#/R-HSA-1280218
Set type: pathway
Association: protein-pathway associations from curated pathways
Measurement: association by literature curation

Genes (760):
CAPZA2, TUBB3, PDPK1, HLA-DPA1, SH3RF1, SYK, PIK3R3, UBE2N, KIF23, CD19, CD99, BTN2A1, KIF11, KIF5C, BECN1, AKT3, IFITM1, SAR1B, ANAPC13, PSMA2, FBXW12, DCTN2, LILRB2, VAMP3, CD79B,
CD34, PRKG1, LILRB4, RNF220, LILRA4, HERC3, PIK3CB, UBE3A, TRIM11, SKP1, ASB3, UBR4, FYB1, REL, LOC102723407, AP2S1, BTNL9, CD3D, SEC13, BTN3A2, NCK1, SIGLEC10, ERAP2, PSMD1, PSMD3,
ANAPC1, SPSB2, TRIM63, ZBTB16, SIGLEC6, UBE2L6, HLA-F, ICAM5, IGH, CD300E, WAS, HLA-DRB3, PSMD7, DET1, IGLL5, KIR2DL4, DYNC1LI2, CRTAM, UBE2R2, KLHL20, ZAP70, UBB, TUBAL3, TIRAP, RAF1,
ASB12, RNF123, FBXL14, ICOSLG, SIGLEC8, EVL, TAPBP, RNF19B, PSMB6, SIAH2, SMURF2, RNF115, KLRF1, AP1M1, KLHL41, FBXL15, GRAP2, TLR4, ERAP1, CTLA4, CD4, LGMN, ITPR2, PSMA1, SPSB4,
PSMB1, ASB6, FBXL4, PSMA3, PRKCB, ACTR1A, TRIP12, VAV1, LILRB1, SELL, FBXW5, BTN2A2, KLC1, DCTN4, PTPRC, CDC20, FBXO6, SH3GL2, KLC3, DYNC1I1, LILRA1, ZNRF1, KLRC1, KLRG1, CDC26,
TRIM32, KIR2DS1, MIB2, PPL, BTN3A3, TRAIP, FBXL22, CD28, CALM1, AP1M2, CENPE, KIF26A, FBXL12, PIK3R1, BCAP31, WWP1, ICAM2, ASB5, NCF4, SEC24A, CD300A, PTPN11, CDC34, DZIP3, STX4,
COL3A1, KBTBD13, CTSS, TUBA3E, UBE2G2, FBXL3, NCF2, HLA-DMA, KIR2DL3, PAK3, HLA-C, DYNLL1, CLEC2B, UBE2O, PSMA7, TRIM4, CLEC4G, SEM1, AP2M1, FBXO2, TRIM36, SFTPD, CTSC, TYROBP, MEX3C,
KIF2B, UBA1, TREML4, HECW2, STUB1, TPP2, SIGLEC7, UBOX5, KLHL21, GLMN, DCTN5, ORAI2, VASP, PILRA, CD40, HUWE1, TRIM71, KLHL13, DCTN3, HERC5, CTSA, SMURF1, PTPRJ, LRRC41, CD81,
S100A9, UBE2J2, ORAI1, FBXL7, LRR1, CAPZA3, CD300LG, SIGLEC9, MADCAM1, PPP2R5A, CDC16, HMGB1, ANAPC4, ELOB, VAMP8, CD160, FBXW10, IGL, ASB13, PRKACA, MAPKAP1, KIF2A, KIF3C, RNF213, NFKB1,
ANAPC5, AP2A1, MRC1, MYD88, YES1, LMO7, ACTR10, ASB4, FBXL20, UBE2D3, ACTR1B, CD101, SIGLEC5, PPP3R1, ADRM1, SEC24C, KIF3A, PSMD13, CD300LB, LTN1, PLCG2, UBE2K, CLTC, SOS1, UBA5,
LAIR2, KIF15, PJA1, BLMH, UBE2L3, PSMD8, RASGRP2, ICAM3, ASB2, RIPK2, SRC, KIF3B, HLA-DQA1, THEM4, PSMC2, GAN, PPP3CA, TAP2, CD80, KIF2C, FBXO31, HLA-DMB, CD200R1, S100A1, LONRF1,
SPSB1, C3, UBE2M, KIF22, ENAH, SIPA1, TUBB4A, TREML2, CTSF, TRIB3, MICB, PRKN, B2M, FBXO11, SH3KBP1, CUL3, FBXW11, CD1A, PSMC3, ASB11, PDIA3, FGB, BTBD1, SLAMF7, BLNK,
FBXO21, CD1B, FBXW2, AP1G1, FZR1, RNF25, KLHL25, DCAF1, RAPGEF3, KIF5A, CLEC2D, UBA7, RLIM, FBXW4, PSMB4, COL1A1, FBXL19, TUBA1B, TUBB4B, KEAP1, RAPGEF4, KIF5B, AP1B1, SEC23A, LCP2,
YWHAB, SEC31A, RAP1A, CUL1, PPP2R1A, AHCYL1, RNF144B, KRAS, UBE4A, SH2D1B, UBE2S, OSCAR, MLST8, RCHY1, UBE2D4, UBE3C, ANAPC10, AKT1, INPP5D, FBXW7, AP1S1, DYNC1I2, PIK3CA, ITGAV, ASB8,
HLA-DRB5, TLR2, AP1S3, PRR5, ASB15, UBE2J1, KIF4A, UBE2D1, RNF138, KCTD7, AKT2, KIF4B, LILRA5, PPP2R5B, DYNLL2, RPS27A, KIF20A, ATG14, CTSE, UBE2W, TREML1, CD14, HERC2, KLHL11, HERC4,
CTSV, KLHL2, SEC24B, CTSK, SPTBN2, JAML, MALT1, UBE2F, ANAPC7, PSMA5, KLHL42, LILRA6, CBLB, RNF217, PSMD14, UFL1, SIAH1, CD86, PRKACG, PAG1, FBXO32, SEC22B, MKRN1, BCL10, PRKCQ,
RNF34, COL2A1, AP2B1, ICOS, ATG7, DNM2, CTSD, ZNRF2, ASB18, UBE2G1, PAK1, FBXL18, ASB9, MYLIP, TLR1, RNF114, KLC4, PIANP, CD8A, SIGLEC11, RAP1B, IKBKG, CD3G, MAP3K14, FBXO15,
BTBD6, RBX1, PIK3R4, NPDC1, PIK3AP1, NCR1, FBXO44, HLA-DRB1, LILRA2, CD96, ASB16, FBXL13, NEDD4, AP2A2, SOCS3, UBE2C, ASB10, LILRB5, PDCD1LG2, SEC24D, HLA-DQB1, KLRD1, FCGR3A, VCAM1, ULBP1,
CD40LG, DCTN6, TNFRSF14, DNM1, PTPN6, PAK2, ITGB7, RAC1, RICTOR, HCST, CANX, SH2D1A, PPP2R5C, TAB2, RAB7A, CUL7, CD1D, PSMD2, TREM1, CARD11, HECTD1, HLA-G, CD300C, TRIM39, CAPZA1,
HLA-E, CUL5, FCGR2B, UBE2E1, RNF111, UBA52, VHL, UBE3D, TRAT1, DYNC1LI1, PVR, UBE2E3, MICA, RAP1GAP, PIK3CD, PSMB7, TUBB2A, PPP2R5E, CALR, MAP3K8, UBE2B, ANAPC2, LNPEP, RAP1GAP2, STIM1,
YWHAZ, FBXO10, NFATC1, FKBP1A, MRC2, CTSO, UBE2V2, DCTN1, NPEPPS, RNF4, RASGRP3, FBXO17, CHUK, HRAS, AREL1, ASB14, ITGAL, UBA6, PIK3C3, LCK, KCTD6, NCR2, UBA3, UBE2U, KIR3DL1,
FBXO41, COL1A2, TUBA4B, BTRC, ITPR1, HLA-DQB2, FBXO30, CSK, PSMD6, HFE, ICAM4, TRIM9, GRB2, TUBB6, CTSL, CYBA, KLHL5, MTOR, CLTA, UBE2H, RAET1E, PPIA, RASGRP1, BTLA, CD209,
CD22, TRIM50, TUBB8B, RACGAP1, COLEC12, PSMC6, CD226, PSMB5, BTN1A1, SNAP23, TUBB8, LY96, FBXO4, FBXO40, CBLL2, LAIR1, LILRB3, TUBB2B, IKBKB, OSBPL1A, TREM2, RNF41, TLR6, RNF126, TRIM21,
HECTD2, HLA-DQA2, CDC42, FBXO9, CDH1, RNF130, FYN, RILP, ITPR3, RNF182, CD36, NCOR2, UBE2Q1, PPP2CA, TRAF6, TAP1, NFATC3, SIGLEC1, HLA-DRB4, KLHL3, CD274, TUBA1C, HACE1, ARIH2, NFKBIA,
KBTBD7, SLAMF6, UBE2V1, CD300LD, NFKBIE, PSMA4, ANAPC11, HERC6, PILRB, FBXO7, RNF14, ASB17, UBE2Q2, HECTD3, NFATC2, SKP2, ASB7, RBCK1, HLA-DOA, KLHL22, HSPA5, HLA-DPB1, PSMB2, TRIM37, BTNL2,
CAPZB, PSMB3, NRAS, KIF18A, MGRN1, KIFAP3, PTEN, WSB1, FBXW8, CD8B, TRPC1, CD300LF, PSMC4, PTPN22, TUBA8, FCGR1A, IFI30, PPP2CB, KLRB1, BLK, HLA-B, CYBB, ITGB5, UBE2A, CD79A,
PPP2R1B, UBAC1, NCR3, ITGB2, UNKL, FBXL8, DNM3, BTN3A1, FBXO27, TUBB1, LILRA3, LYN, KIR2DS2, CD3E, SEC61A2, KBTBD6, NEDD4L, ITGA4, S100A8, DTX3L, PSMC1, NCR3LG1, ELOC, ITCH, CD1C,
SEC61A1, RNF19A, KBTBD8, LRSAM1, COL17A1, KIR2DL2, XDH, HLA-DRA, PDCD1, ASB1, CD33, BTK, CD74, CUL2, UBR1, PLCG1, PIK3R2, THOP1, TUBA4A, AP1S2, TUBA1A, SOCS1, TRIM41, HERC1, BTNL8,
RBBP6, PJA2, CTSH, FBXW9, CD207, UBR2, PSMD11, TRAF7, RNF7, FGA, UBE2E2, PSMD12, HLA-A, UBE2Z, UBE3B, TUBA3C, PPP3CB, CXADR, CD247, HLA-DOB, FBXO22, SEC61B, PRKACB, KLRK1, NFKBIB,
SIGLEC12, ARF1, NECTIN2, LNX1, ITGB1, CDC23, LAT, RNF6, NCF1, FGG, CDC27, FBXL5, DAPP1, MAP3K7, PSMC5, UBE2D2, CTSB, UBC, TRIM69, CCNF, KLHL9, ITK, FBXL16, KIR3DL2, DYNC1H1,
SEC61G, ULBP3, KIR2DL1, RELA, PPP2R5D, ICAM1, LAG3, KLC2, CD200, PSMA6
